Organism: Caenorhabditis elegans
Source: Alliance of Genome Resources curated wild-type expression

Genes expressed here (52):
- zfh-2 (Zinc Finger and Homeobox;Zinc finger homeobox protein 4;Zinc finger protein): (L4 larva Ce, expression assay) PMID:32814896
- ceh-41 (Homeobox domain-containing protein): (L4 larva Ce, in situ reporter) PMID:32814896
- bnc-1 (Basonuclin zinc finger protein homolog): (larva Ce, expression assay) PMID:28677525; (larva Ce, expression assay) PMID:28056346; 2 more
- frpr-7 (G-protein coupled receptors family 1 profile domain-containing protein): (Nematoda Life Stage, in situ reporter) PMID:30392795
- srb-16 (Serpentine receptor class beta-16): (Nematoda Life Stage, expression assay) PMID:28662030
- del-1 (Amiloride-sensitive sodium channel subunit alpha;Degenerin del-1): (fully-elongated embryo Ce, in situ reporter) PMID:28677525; (larva Ce, in situ reporter) PMID:28677525; 3 more
- ddr-2 (Discoidin domain-containing receptor tyrosine kinase B): (all stages Ce, in situ reporter) PMID:25913400
- flp-11 (SPLDEEDFAPESPLQ-amide): (Nematoda Life Stage, in situ reporter) PMID:15236235
- unc-8 (Degenerin unc-8): (Nematoda Life Stage, in situ reporter) PMID:25913400; (Nematoda Life Stage, in situ reporter) PMID:33378642
- lin-29 (C2H2-type domain-containing protein;Zinc finger transcription factor lin-29): (adult Ce, expression assay) PMID:30599092; (L4 larva Ce, expression assay) PMID:30599092
- acr-2 (Acetylcholine receptor subunit beta-type acr-2): (Nematoda Life Stage, in situ reporter) PMID:33378642
- ceh-18 (Homeobox protein ceh-18;POU domain protein): (L4 larva Ce, in situ reporter) PMID:32814896
- ceh-44 (Homeobox protein cut-like ceh-44): (L4 larva Ce, expression assay) PMID:32814896
- inx-8 (Innexin-8): (Nematoda Life Stage, in situ reporter) PMID:19621339
- ceh-39 (Homeobox protein ceh-39): (L4 larva Ce, in situ reporter) PMID:32814896
- egl-44 (TEA domain-containing protein;Transcription enhancer factor-like protein egl-44): (Nematoda Life Stage, in situ reporter) PMID:30291162
- sng-1 (Synaptogyrin homolog 1): (Nematoda Life Stage, immunohistochemistry) PMID:11514616
- lgc-37 (Ligand-Gated ion Channel): (Nematoda Life Stage, in situ reporter) PMID:27740909
- cho-1 (High-affinity choline transporter 1): (Nematoda Life Stage, in situ reporter) PMID:26705699
- npr-6 (G-protein coupled receptors family 1 profile domain-containing protein): (Nematoda Life Stage, in situ reporter) PMID:30392795
- gab-1 (Gamma-aminobutyric acid receptor subunit beta): (Nematoda Life Stage, in situ reporter) PMID:27740909
- ceh-20 (Homeobox protein ceh-20): (L4 larva Ce, expression assay) PMID:32814896
- ceh-89 (Homeodomain-only protein): (L4 larva Ce, expression assay) PMID:32814896
- syg-1 (Ig-like domain-containing protein;Synaptogenesis protein syg-1): (Nematoda Life Stage, in situ reporter) PMID:19341471
- irx-1 (Putative iroquois-class homeodomain protein irx-1): (L4 larva Ce, in situ reporter) PMID:32814896
- ceh-38 (Homeobox protein ceh-38;One cut domain family member): (L4 larva Ce, in situ reporter) PMID:32814896
- ceh-30 (Homeobox protein ceh-30): (L4 larva Ce, in situ reporter) PMID:32814896
- unc-4 (Homeobox protein unc-4): (Nematoda Life Stage, in situ reporter) PMID:11245684; (Nematoda Life Stage, in situ reporter) PMID:7555714; 2 more
- ceh-58 (Homeobox domain-containing protein): (L4 larva Ce, expression assay) PMID:32814896
- srh-15 (Serpentine Receptor, class H): (Nematoda Life Stage, in situ reporter) PMID:33378642
- ceh-100 (Homeobox domain-containing protein): (L4 larva Ce, expression assay) PMID:32814896
- sup-1 (Protein SUP-1): (Nematoda Life Stage, in situ reporter) PMID:23051648
- fax-1 (Nuclear hormone receptor family member fax-1): (Nematoda Life Stage, in situ reporter) PMID:10648229
- nsy-7 (Transcription factor nsy-7): (L4 larva Ce, in situ reporter) PMID:32814896
- ceh-88 (Homeobox domain-containing protein): (L4 larva Ce, in situ reporter) PMID:32814896
- ceh-48 (One cut domain family member): (L4 larva Ce, in situ reporter) PMID:32814896
- unc-3 (Transcription factor unc-3): (adult Ce, in situ reporter) PMID:25913400; (larva Ce, in situ reporter) PMID:25913400
- glr-4 (GLutamate Receptor family (AMPA)): (Nematoda Life Stage, in situ reporter) PMID:33378642; (Nematoda Life Stage, in situ reporter) PMID:25913400
- ceh-82 (Homeobox domain-containing protein): (L4 larva Ce, in situ reporter) PMID:32814896
- sri-18 (Serpentine Receptor, class T): (Nematoda Life Stage, in situ reporter) PMID:29293491
- exc-7 (RRM domain-containing protein): (newly molted young adult hermaphrodite Ce, expression assay) PMID:32550450
- unc-62 (Homeobox protein unc-62): (L4 larva Ce, in situ reporter) PMID:32814896
- ser-2 (G-protein coupled receptors family 1 profile domain-containing protein;Tyramine receptor Ser-2): (Nematoda Life Stage, in situ reporter) PMID:14568548
- ceh-74 (Homeobox domain-containing protein): (L4 larva Ce, in situ reporter) PMID:32814896
- lin-41 (Protein lin-41): (Nematoda Life Stage, expression assay) PMID:35622497
- ceh-21 (Homeobox protein ceh-21): (L4 larva Ce, in situ reporter) PMID:32814896
- lgc-36 (Ligand-Gated ion Channel): (Nematoda Life Stage, in situ reporter) PMID:27740909
- madd-4 (Protein madd-4): (Nematoda Life Stage, in situ reporter) PMID:22014523
- glr-5 (GLutamate Receptor family (AMPA)): (Nematoda Life Stage, in situ reporter) PMID:11222641
- unc-17 (Vesicular acetylcholine transporter unc-17): (Nematoda Life Stage, in situ reporter) PMID:26705699
- ceh-6 (Homeobox protein ceh-6): (Nematoda Life Stage, immunohistochemistry) PMID:11171402
- zag-1 (Zinc finger E-box-binding homeobox protein zag-1): (L4 larva Ce, in situ reporter) PMID:32814896

Structure: SABVL
Ring interneuron, anteriorly projecting process that runs sublaterally, synapses to anterior body muscles in L1
Identifier: WBbt:0004998
Parent terms: is a SAB; is a retrovesicular ganglion neuron
